Organism: Mus musculus
Source: miEAA, miRWalk GO mature

microRNAs (4):
- mmu-miR-298-5p
- mmu-mir-483
- mmu-miR-351-5p
- mmu-miR-125b-5p

microRNA set: GO0045123 cellular extravasation
